Organism: Homo sapiens
Source: DIANA-TarBase v9 (part 1 of 2)

Targets supported by CLASH (3):
SARAF, MT-ND2, HMGB1

Targets supported by Chimeric fragments (6):
- DPH3 (diphthamide biosynthesis 3)
- H2AX (H2A.X variant histone)
- NUP133 (nucleoporin 133)
- PHKG2 (phosphorylase kinase catalytic subunit gamma 2)
- UBAP1 (ubiquitin associated protein 1)
- ZNF224 (zinc finger protein 224)

Targets supported by Chimeric fragments, HITS-CLIP (2):
- SAE1 (SUMO1 activating enzyme subunit 1)
- TVP23B (trans-golgi network vesicle protein 23 homolog B)

Targets supported by Chimeric fragments, HITS-CLIP, Microarrays, PAR-CLIP (2):
- MRPL28 (mitochondrial ribosomal protein L28)
- AKAP11 (A-kinase anchoring protein 11)

Targets supported by Chimeric fragments, HITS-CLIP, PAR-CLIP (7):
- ANKRD52 (ankyrin repeat domain 52)
- KLHL15 (kelch like family member 15)
- SLC6A6 (solute carrier family 6 member 6)
- VAMP2 (vesicle associated membrane protein 2)
- ARPC1A (actin related protein 2/3 complex subunit 1A)
- SPTY2D1 (SPT2 chromatin protein domain containing 1)
- LNPEP (leucyl and cystinyl aminopeptidase)

Targets supported by Chimeric fragments, HITS-CLIP, PAR-CLIP, qCLASH (1):
- RAB12 (RAB12, member RAS oncogene family)

Targets supported by Chimeric fragments, PAR-CLIP (5):
- AP2M1 (adaptor related protein complex 2 subunit mu 1)
- DCAF16 (DDB1 and CUL4 associated factor 16)
- PDIA4 (protein disulfide isomerase family A member 4)
- TADA2B (transcriptional adaptor 2B)
- TNRC6A (trinucleotide repeat containing adaptor 6A)

Targets supported by HITS-CLIP (1898):
PAPPA, BUB3, SLC24A2, COL6A3, STARD7, CDC23, NBEAL2, PGAP4, TRAM2, BRWD3, NFS1, LRP1B, CUZD1, ADAM22, GRIA3, MDGA2, IDH2, PPM1L, ZNHIT1, DMAP1, PLEKHA2, AMER2, NAT14, RNF103-CHMP3, THSD4,
GRM5, RHPN1, GRINA, SORCS1, GPKOW, PLBD2, DNAJB14, SAP18, ESCO2, ATP9B, INSIG2, USP2, ZC3H11B, FLVCR1, SEC11C, STK32C, THYN1, DCTN4, OXR1, FAM3C, DLGAP2, LZTS1, SUGT1, LTN1, SCAI,
ENDOG, ALG9, TPP2, RANBP2, EPB41L5, CCPG1, SPOP, TBCE, MMP16, ZNF134, RAPGEF4, SMTN, RAB23, DHX40, TMEM87A, RAB34, ENSG00000288725, RNF180, CSTB, FAM78A, RUFY2, ENSG00000285839, LOC128125816, NR2C1, PRKCE,
IFT80, AJAP1, ARID2, RAB11FIP4, RHOBTB3, QTMAN, RAF1, TTN, PTPN9, COL4A2, ZCCHC8, MED26, HR, ZBTB47, DOCK11, THADA, TRIM37, BLOC1S1, ASTN2, DCC, CSTF1, PIN1, EXOC6B, STRBP, CLNS1A,
MCUR1, CCT4, CITED2, STX10, DCAF6, CACNG8, SHPRH, SH3BGRL2, SLC2A3, PIH1D2, TMEM167A, XPNPEP1, TRIM26, SMIM13, MCM3AP, EIF4ENIF1, ENSG00000266302, TOX4, CDH11, CNTN4, IPO8, COX6A1, FOXA1, C2orf15, THOC2,
FGD4, EPHA3, ACTN1, ENSG00000258864, SLFN13, SLC35E3, HSD17B12, KBTBD6, TMOD2, PRKAG2, SLC12A5, ZNF114, GABRA3, ZBED8, EGFR, PLPPR4, SNPH, ZBTB22, DNAJB12, GPBP1, PTPRZ1, OPTN, CPLX2, ZNF282, CPS1,
MTCH2, IGFBP5, MRPL50, ABCC9, MTMR4, HEATR6, WDFY3, STK16, ZYG11B, PRPSAP1, GLYCTK, MYH6, CAMK2D, RBFOX2, ZHX2, CDC16, TUBE1, OSMR, TLK2, PPP1R9A, VWF, PLS3, ERBB2, MANSC1, LTV1,
ENSG00000257390, AXIN1, PTHLH, CCDC186, SMOC2, SLC12A2, JPH1, KIF11, HNRNPH2, TNNI3, SOX9, CLEC14A, GPRIN2, B3GALT9, CCDC85A, NQO2, PGM5, SLC66A3, HPCAL1, STX1B, NHS, ZNF594, RINT1, PSD2, GSTO2,
SLU7, OSBPL6, TBPL1, LAP3, VAMP3, CYRIA, B3GALT1, MAP3K5, PLSCR1, PTAR1, NPNT, NEURL1, TAF4B, SCAMP2, RCBTB2, LIMK2, EPHX4, TLR4, KCNV1, ENSG00000281938, ACY1, GMPPA, MPDZ, ABR, MCC,
COLGALT2, POLA1, SUCLA2, TFAP2C, RASA3, PGM2L1, ABCB6, PROS1, SPTLC2, RNF216, SLC35A3, PIK3R4, NFYA, TMEM192, ATAD2B, UCK2, PLEKHA5, TMEM50A, TENT4A, UBR2, FLRT2, SNX3, KIF16B, ZNF555, TRPC1,
FAM120B, FBXO3, IER5L, KIF13B, HCK, SAMD4A, CD2AP, AGPAT1, BCL2L2-PABPN1, SLC40A1, ZCWPW2, METRNL, PEX13, MYO16, SLITRK3, APCDD1, CARNMT1, NRDC, HNRNPUL2, RBM28, SLCO1C1, RBPJ, TMED2, IDS, COG5,
HOXC11, TWNK, LDLRAD4, KLHL18, CACUL1, HMGN4, FMNL2, ADGRB3, EDEM3, MTHFD1, WIPF3, LGR4, PI15, ELF1, SSRP1, SARS1, PFKL, ARL4C, CIT, PTPRK, SORBS1, PDZD8, ELAPOR1, TIPARP, TNFRSF1A,
LRRC14, DCAF11, FGF14, COL5A1, IDH3G, FUT9, AMPH, KANSL1L, ASIC3, RRM1, SLC2A13, MPHOSPH8, CENPU, NCOR1, RBM47, HPGD, FMN2, MICU1, IRX4, R3HDM1, ENSG00000259529, ATXN2, QRSL1, CHST1, PLD6,
MYO18A, ENSG00000285827, AKAP6, TXNDC15, ARMC10, COL4A1, SUV39H2, KCNJ9, VPS18, ENPP2, PRKAA2, SOCS7, EFNA2, FOCAD, KAT14, ACOT8, SMCHD1, ENSG00000284626, SLC6A15, GOLGA3, PIK3R3, EFNA4-EFNA3, ADARB1, KLHL3, RPL15,
EDC3, DPY19L2, TRIM9, SSBP2, SGSM1, CASTOR2, MEIS1, NDUFA7, CERS6, ENSG00000280148, IL34, PRUNE2, EEF1AKMT4-ECE2, RAMP1, ENSG00000288637, RIMKLA, LMAN1, INSM1, C5, LRRC61, SMARCD2, SLC8A1, ATM, DOCK3, MYOM2,
ALCAM, ZNF793, KBTBD3, YEATS2, TTC17, AFF4, BUB1, SESN3, LHX4, GPR37L1, CNTN2, SEC11A, APOH, ENSG00000258466, GLS, RNF214, GASK1B, CARMIL1, ESRRG, SESN1, FOXF1, RTRAF, RP2, LMBR1L, RBM8A,
KCNMA1, SEMA3B, TOM1L1, CSRNP3, MTR, KLHL13, CEP170, MMP24, PSMG1, URB1, SEMA3C, PPFIA1, PPP3CB, BBS2, SPIRE1, HDIP1, ARMC8, TACC1, RIOX2, RAB6B, NAA38, MCM8, DPY19L1, CHML, SMC3,
C1GALT1C1, IFT22, OSER1, ARHGAP20, LRP12, ZNF440, MATR3, MEF2C, SPPL2A, RAP1GDS1, TMED8, FAM47E-STBD1, MAP4K4, SAMD9L, UROS, PELP1, U2SURP, ENSG00000249319, RELCH, LIPE, ALKBH8, CXCL12, ENSG00000289791, CAMKV, SH3D19,
SLC4A10, HRH1, ATP6V0B, MCTS1, PUS7L, RCAN2, GABRA4, OGA, FTO, ZNF619, MRTFB, RALGDS, LDB1, PARM1, METTL8, LYPD3, FIP1L1, ENSG00000288698, ARHGAP26, CD47, TAB3, DCUN1D5, DNER, POMK, TMEM150C,
SGMS2, SCHIP1, USP42, PDLIM1, GCNT4, RCOR2, UCKL1, GOLIM4, ELOVL4, SHISA6, ARHGEF11, ZNF484, ATG2A, POP5, SLC5A4, DNAH14, VPS13D, EFEMP1, DUSP19, TLN2, CLIP3, PACS1, UNC79, C3orf70, RIT2,
ENSG00000167774, TRAPPC13, KIF18A, ALAD, PCDHB11, SEMA5A, NEDD4L, SLC35F5, ENSG00000258064, ENSG00000290230, NELL1, BMP4, SYBU, DIS3L, SAMSN1, NFASC, ATP1A2, ATP8B2, TRAPPC11, AFTPH, PLEKHA6, BMP2K, TEAD2, ELAC2, BAG5,
TSPAN17, TSPAN9, CCDC71, PRRC2B, IQGAP2, AOPEP, CRLS1, HEG1, ANKRD1, SLITRK2, UBXN7, NCAM2, CIAO3, SIPA1L3, NPTX2, LPGAT1, FRZB, F8, ENSG00000285991, MRPS18B, PEMT, TRIM56, PDK1, KNDC1, TLR9,
PCYOX1L, ZEB2, VPS16, TRIM59-IFT80, C8orf34, RHOBTB1, CCDC142, FAM220A, RBM14, MBIP, KCNQ5, CNTNAP4, CSGALNACT2, SPRY2, FOXM1, SCN1B, B4GALT6, OSTF1, LY75, VEZT, LUM, DGLUCY, SLC25A14, THNSL1, PPP1R7,
PAPOLG, NNAT, DNM1, FADS1, NAPB, PDCD6-AHRR, CHRNA2, PKDCC, CC2D1B, LRRC8E, EIF2AK3, TTC13, ENSG00000289720, PTGES, PKIB, ANAPC7, CEP104, CDS1, CTTNBP2, GOLGA7, NUDT10, TBC1D8B, C14orf132, TUG1, GALNT11,
NEURL4, LZIC, COX5A, OLA1, ZC3H15, SEC63, IL1A, NT5C3A, CD248, NOP56, YTHDF3, NSUN6, DUSP1, HID1, ACSL4, HEY1, TANGO2, OBSCN, ACTN2, LRRC3, SETD3, CHST11, PIANP, SMAD4, HOXC8,
REEP1, CDC27, TTL, KLF2, RPA1, ADCY2, AMACR, DENND2B, AMY2B, PAPSS1, STXBP5L, PPP1R37, SEC23B, HECTD3, STX16-NPEPL1, RSC1A1, ENSG00000287694, PTPN12, GOSR1, NDUFS1, SCLT1, NME1-NME2, PECAM1, PI4KA, PTCH1,
NIPA2, DTD1, ULBP1, TESK2, WDR91, HACD3, SEMA4F, LAMP5, ODR4, TANC2, BRINP3, PUM3, GART, SOBP, PPP1R3B, DZIP3, ME3, SLC67A2, PANK2, MAP3K3, TMEM132B, GPX3, LNPK, NUP155, YIPF6,
PHYHIPL, DENND6A, KCNC2, TLE1, UTP14C, BCL6, DENND4C, DIP2B, NEFM, IFNAR1, ADAMTS12, ZNF212, LOC730098, CACNG7, BMPR1B, GPAT4, KHNYN, ARHGEF37, PABPC3, FAT3, RPS10, USP45, DNAJC13, SCN1A, ENSG00000263620,
ADAMTS9, MIGA2, SHANK1, NAV2, RAB3C, LRRC7, ITGB5, FER, BLOC1S5-TXNDC5, FLAD1, BCAS1, CNKSR2, ENSG00000289694, LHFPL6, ANKS1B, GSTZ1, TBC1D9, ENSG00000288591, MAN1C1, MYCBP2, SLC23A2, PHF3, PPFIA2, ENSG00000286235, KIAA0232,
TBC1D4, IL13RA1, GAS6, SCN3A, NSMCE1, RBM27-POU4F3, SPDL1, GFOD1, EFS, IRF2BP2, KDM4C, RND2, MMP2, ISCA1, ENSG00000285130, FLT1, CD24, ENSG00000285245, PEPD, COL1A2, VAPA, YTHDC2, BTBD8, JAM3, PDCD4,
DOK6, IL1RAPL1, PRDX3, KIF5B, GSK3A, TUBA1A, ISYNA1, CCDC88A, TBC1D23, MYRIP, STXBP6, ITPR1, NRP2, FPR1, AJUBA, ZFYVE16, ENSG00000267261, SLC1A3, MAP1B, DELE1, PSMD9, SPON2, NCOA4, DOCK5, CHD7,
PLPP1, ITGA1, PRKCZ, KLHL23, PPIC, STIL, ENSG00000285238, CPSF3, FNDC4, FCHO2, GPR83, AFF3, TBC1D20, ZNF501, PDE8A, HERC2, MZT1, MMAA, KNTC1, NOG, VPS13C, ZC3H8, ATP1B2, PTPRM, PEAK1,
ALG13, FIBP, ZNF211, OAS3, GABPB1, FAM78B, UVRAG, UBA6, FBXL4, ENSG00000285953, CTNND2, ARAP2, PTPRR, PPARGC1B, ERC2, PGPEP1, FGFR1OP2, RAB3IP, SLC25A27, PAFAH1B3, VAMP1, SMAD7, TMEM181, FAM20B, ARG2,
GRK3, G3BP2, SAMTOR, ENSG00000289685, ENSG00000256861, SIL1, SHROOM2, OXSR1, AHCYL1, LZTFL1, DARS2, HSDL1, PAK6, ARHGAP42, FNDC5, ENSG00000272897, ENSG00000258529, CCDC170, ADGRF5, ECI2, ENSG00000286231, CKMT1B, CDYL, TNS3, VCPKMT,
HEATR5A, C1orf50, PRP4K, CORO2B, NYAP2, VSTM2A, MAP3K1, TMTC1, JAZF1, KIF27, MIOS, TMEM132D, ARID1B, BLTP1, UGGT1, HCFC1, BNIP3L, PTPRB, IARS1, EHMT1, MCM6, MPP1, CEP162, ADGRA3, SLC11A2,
TBC1D17, ENSG00000283765, MIA2, DIPK1B, ISM1, FSTL1, HDHD2, SLC41A2, A2M, CBL, ICA1L, ZNF436, TCEAL1, NOP9, PTPRD, CNIH1, RNPC3, ZDHHC2, KCMF1, TF, LUC7L3, BRCA2, PIAS1, LARP7, CCND3,
ABHD6, OTOGL, CDK1, KDR, DYRK2, ARHGAP18, PYGO1, FANCL, VWC2, PRR5-ARHGAP8, SLC27A2, ASRGL1, MAP1A, WT1, AHDC1, NLRX1, CDKN2AIP, SRSF8, ZNF564, PAM, ADI1, CEP68, LONP2, HEPACAM, ENSG00000273217,
RASGRF2, TRMU, ESCO1, ZNF615, STT3A, MARCHF3, KANK1, EIF3B, DCLK1, AGTR1, CTR9, ENSG00000267740, RAE1, COQ2, FAF1, UBE2Q1, NRXN2, RFC1, ZNF654, KIF5A, HELLS, ATP5MK, SYT16, TMX3, GPR137C,
DHRS11, ARHGEF5, LEMD2, PPP1R16B, VPS13B, RBAK, NCDN, CD68, ITGA9, VHL, FKTN, TIMM8B, ZNF543, PNO1, DMD, YIPF5, SSBP1, RPS6KA1, LMF2, ATG2B, WDR89, TMEM151A, PPIL2, EPHA5, P2RX7,
GNAO1, PEX1, ZBTB16, ANKRD36, FBXO45, DEK, SYT17, PRPS1, SRF, ZNF710, ZNF385A, DNAJC28, TSC22D2, SMG8, F13A1, GFUS, SGCB, HNRNPAB, BTG1, KDM5A, NAXD, TIMM23B-AGAP6, MAPK4, MICOS10-NBL1, FAT4,
MGAT1, LANCL3, UBE2I, RPL37, OPLAH, EIF1, CHIC1, SETDB1, KDSR, MCHR1, RIMS1, UPF2, TM6SF1, ENSG00000289027, TXNDC5, DNAJC3, ENSG00000283563, DHX32, SUCO, MYO1D, AKAP1, AP3M1, MASTL, RHOG, SNF8,
WAPL, ZFP37, DYSF, PSMA2, SLC9A2, PARP14, CPNE9, PIK3CB, CAMK2N2, MON2, RASSF1, NUP107, ALDH7A1, SMOC1, RGCC, MUC6, SEC14L1, ARHGAP28, UBR5, WDR7, MARVELD1, HNRNPUL2-BSCL2, PGA5, HBP1, EOLA2,
MTIF2, TOMM34, ENO2, USP38, PLA2G15, ARPC5L, B3GALT5, THSD7A, PHGDH, FRY, DENND1A, PRKAR2A, ENSG00000255439, ASB8, TMEM250, HDGFL3, AQR, CADPS2, HADHB, BGN, MOG, RAPGEFL1, CASKIN2, PIGZ, DLG1,
FSAF1, CRTAP, NXPH2, ST8SIA2, PPP1R14A, NLK, UCP2, EIF2B4, SERTAD3, RGS7BP, ERBB4, CNTNAP5, PRPF38B, MRAS, ENSG00000283761, MAGI2, BYSL, SPOPL, ENSG00000289697, ST8SIA3, ACVRL1, PHF23, ANK2, ENSG00000257065, MCMBP,
BIRC5, ELOVL5, GALNT13, TAFA1, KDM5D, EHD3, RTN2, THSD7B, RAB36, IRGQ, WRNIP1, SUPV3L1, LRIG1, XPOT, TIAM1, ITCH, ENSG00000173366, PCLO, ACP2, ARHGEF4, UTP18, VASH2, TSPYL2, SLC17A6, KPNA3,
RNF146, IRF6, CNTN1, SERPINE1, GCC2, LATS1, PHB1, RAB3GAP2, C3, PABPN1, TRPV1, FAR1, MTMR7, ST3GAL6, TSPAN7, DSC2, SNX29, SCNM1, PER2, CPEB2, EPB41L4A, CNR1, VRK2, NOL9, USP24,
ZNF547, IBTK, USP10, SDC2, PARL, CANT1, FXN, PLVAP, ARL5B, ECE2, UBR7, FJX1, SSX2IP, ARK2C, CHD5, LRRFIP2, FAXC, FANCF, ARX, KCND3, RSF1, BTF3L4, BOK, N4BP2L2, NUDT21,
CCNE2, EPHA4, OSTC, SCN2A, ADRA2A, G6PD, DCX, RIOK3, SLC7A14, BRIP1, OSGEPL1, AMZ2, WDR43, PCDH8, FAM120AOS, HACD4, CUL4A, RSRC2, SAMD10, FOLH1, EP400, EHD1, GDA, KLHL41, PRRT2,
HSPA12B, ZNF202, CTSB, ABCB1, ZNF770, MEGF10, TRERF1, NSUN2, CHRM2, HDAC3, KCNA1, RNF144A, OTULIN, LRRFIP1, CPNE7, KIF20B, ALDH5A1, ZNF512, EML4, ENSG00000256646, MBOAT2, IFITM10, PCDHA3, CNTNAP2, ALG14,
CSTF3, ACSBG1, LSM14A, PLEKHA7, DIP2C, IDE, RAB3GAP1, CRPPA, PLEKHO2, SPOCK1, SRSF2, ENSG00000289700, NAA35, TBC1D30, CSPG5, SERPINB6, TUBG2, EML5, NOTCH3, BCL11B, NRG3, BTBD9, DOCK7, ABCC5, ASAP2,
KCNQ3, HINT3, HMGN3, GNB4, ATG14, EFNA5, HRK, ACAD9, APLNR, CLIP2, MYT1L, HGF, HTT, KITLG, CCSER1, PPP2R2B, KIF2A, RELN, ATP11A, PTPRA, PCDH11Y, SOD2, PRKACB, COPG2, BEX3,
GREB1, ZNRF1, DCAF10, PITRM1, ESRP1, PPARG, NFIL3, PROSER3, UFL1, EMP2, MINDY3, MAST4, ST18, CDON, GCH1, PLTP, ICAM5, UBA2, RHOT1, ZNF652, QTGAL, PLAGL1, GMIP, LTO1, FGFBP3,
TSHZ1, NTRK3, C1orf116, FAM186B, ENSG00000288000, DGAT2, MARS1, AP2A2, USP7, CYLD, ANXA11, TSC2, C4B, AKAP5, SENP8, TTC39B, NSF, CASK, MED17, ANGPTL2, RASGRF1, TOP2A, CACNB2, HTR2A, FGF9,
ZNF514, DLX2, RBM48, GLRA2, EPHA6, ENSG00000288681, UQCRC1, PDGFD, CHD8, LRIG3, CEP63, PUDP, ZNF629, ABRAXAS1, CLVS2, PLCH1, DCAF1, ENSG00000284461, BTG3, CPNE8, KHDRBS3, IQCJ-SCHIP1, ENSG00000254553, TIGD6, PDCD11,
TACC2, KIF1A, ADCY9, CASZ1, MIER2, PPIG, SLC25A40, SLC25A16, TOP1MT, KALRN, AASS, PBK, NCK2, ADCY6, UGDH, FOXJ3, GOLGA2, TCEA2, MRPL44, SMIM10L3, ATP2B3, B3GNT6, WWC2, MYH10, ENSG00000266086,
KIF21A, EEF1AKMT2, RELL1, EPB41L3, PIGK, PLPPR1, IFITM1, ARNT2, TENT4B, RFX5, ARHGEF10L, XTBD1, KIFAP3, DAPK1, TBX3, ACAD8, PTCD3, GORASP2, TFB1M, SEC24A, LRP2, SEMA3E, GMFB, SLC5A3, CCSER2,
ADGRB2, ATP2B1, ABHD14A-ACY1, STX3, RPS6KB1, USP9Y, MTRF1, GPR19, SLC9A7, ENSG00000258881, RBBP9, TDRD7, MAP3K20, UFSP2, NKAP, MAN2C1, PNPT1, RTTN, MAN2A2, STX7, RPS10-NUDT3, AGO3, NFKBIE, CAPN7, PTCHD1,
PLA2G4A, IL33, ENC1, PTP4A2, NBEAL1, HAS1, CEP72, FEZ2, TRIM24, LSG1, ADD3, MTARC1, RICTOR, PABPC4L, ANXA2, OSGIN2, USP8, GAS7, MLLT10, CHST15, DLK1, ARHGAP8, TRANK1, WNT9A, INPP5F,
SP4, PHF20, DOK5, SIPA1L2, SYNGAP1, CAMSAP2, SLC1A4, TMEM147, AMN1, ENSG00000251537, LSS, CENPQ, DAGLB, LMO4, PHYH, TRIM33, CLSTN3, NBEA, TRAPPC10, NNT, ELP2, ATP2B2, ENSG00000275163, MYO5C, GRM2,
BAHD1, PHACTR2, ZNF605, COMMD3-BMI1, DMRTA2, C22orf39, DOCK1, CAMK1D, SH3TC2, FAM24B-CUZD1, MVK, FTSJ3, ANKS1A, NLN, RBP4, NOVA2, TBC1D9B, CLCN4, XPO7, BRSK2, TENM2, GRIN2A, ETS1, TJP1, TASOR,
YWHAG, EIF2A, ESRP2, REPS2, BAZ1A, TUBB2A, ADAT1, STK38, SLC20A2, RERE, NUP93, SORT1, NDUFA11, TTC3, ULK2, GAPVD1, SLC1A1, PRUNE1, ENOPH1, SNX10, QRICH1, RYR1, MED28, KIAA0825, ANLN,
ZNF276, MAP9, CLASP2, SUN1, ZBTB41, HLA-DQB1, SNUPN, KCNJ2, HSPA4L, ATP9A, VPS28, GNS, TRIM8, KDM3A, DESI1, OR2L13, NR2C2AP, NFX1, AMOT, TRIM16, WSB1, LARP1B, CCDC6, OVCA2, SULF1,
FREM2, ATOX1, KLHL5, ZMYND8, RIC1, ENSG00000282034, ZBTB44, TLK1, VDAC3, CDC40, SNX14, TENM3, PTBP2, ADK, GPATCH11, P2RY12, KIF5C, SERTAD1, BTBD6, GTF2A2, LARGE2, EIF3L, UACA, SEZ6L, SLAIN2,
ZFAND1, PPP4R3B, CHI3L1, WDR54, RBMS1, ZFAND6, EFR3B, SCN2B, CRTC1, TMEM121B, WNK3, PDAP1, MCCC1, FNIP2, UNC5B, MRTFA, PDE1B, INPPL1, MED4, GSC, DYNC2H1, LETM2, SLF2, GRHL2, DORIP1,
SLC29A4, FBXO41, LDB3, NCAM1, PHKA1, ZDHHC1, PPIL1, ONECUT2, NTN4, MME, CRY1, HDAC6, KHDC4, DLGAP4, RUSF1, ACAP2, GRWD1, ALDOA, SMAP1, SMC4, KCNG1, ENSG00000283580, GDPGP1, PLXNA2, LMX1B,
LRP11, LAMA2, ENSG00000284057, LUZP2, AMIGO3, SGIP1, GRIN2B, ME1, CA11, SIAE, TAC1, PTPRO, DPYD, TMX2-CTNND1, NPRL3, CCAR1, CSE1L, CACNA1H, RAP1A, PPP4C, KCNJ3, UBE2O, DNAJB9, SETBP1, SMIM3,
EHD4, ZNF486, ADGRV1, MYLK, DIAPH3, C6orf89, CEP57, APPBP2, LMOD2, ATRNL1, PVALB, ATP13A1, NAPEPLD, RASL11B, SLC25A29, CCKBR, DIABLO, EPHB1, SYDE2, JAM2, SLC31A2, RNF115, PCDH9, ABCG8, PHF21A,
NADK2, KCNT1, CRYBG1, HIBADH, GRHL1, KLHL36, DCTPP1, ZNF175, MADD, PDCD5, FOXG1, RASGRP1, CDKL2, STIMATE, VWA8, GLI4, MTSS1, FRMD4A, TCIRG1, NFKBIZ, SRPK2, CUL4B, GPR158, HABP4, ENSG00000259371,
ERICH3, ARHGEF39, NRCAM, SYNGR3, RPTOR, GLIS1, CALR, GNPTAB, PTBP3, VPS45, KCNH7, TYRO3, ADGRL4, BTRC, CCDC91, CMBL, PRRG1, MED14, MTA3, SYT1, NAA30, WRN, CA12, PRICKLE2, PTK2B,
AGTPBP1, CDH13, ZNF649, RCOR3, CPNE6, SERBP1, EFNB2, GLRB, PHLDB1, DAPK3, PYGL, PREX2, PPP2R2C, SIKE1, PGR, INTS3, FRRS1L, ZNF804A, USP6, UXS1, TMOD1, LPIN1, SFXN1, PTPRT, KIT,
NAGK, USP25, ADGRL3, STK26, HDAC9, KCNA6, IREB2, PLD5, RARS1, DDX31, KCNMB2, DGCR8, LONRF2, PICALM, AHRR, ABL1, BRINP2, SRGAP2C, MATN2, DOCK4, APC, CABLES1, CDK18, CLIC1, VMA12,
RGPD6, BCAS3, RAPGEF5, USP47, PSMG2, SPRYD3, ATXN10, MACO1, ADCYAP1, SPSB1, SLC12A6, NUDT4B, ANAPC2, CENPP, ECM1, NCOA1, NFE2L3, GAD1, PHC2, FAM135B, SHC1, DERL1, ENSG00000284776, RNF114, C1orf56,
FABP3, MTREX, ZBTB43, TARS3, MTMR11, CSGALNACT1, NALCN, LGALS3BP, FAM53B, PRDM16, FBN2, NLGN3, RABGGTA, RASAL2, PPARA, GJA1, SYT10, ARFIP2, ARHGEF17, GPR37, ZNHIT6, VTI1A, STUB1, SMG6, TMCC3,
YPEL2, CEP295, TFDP1, SLC4A8, IGSF11, CD34, CAP1, IL17RD, SLC35D1, ICAM1, PRKAR1A, NUDT22, SNX24, TLNRD1, OGDHL, HLTF, ZNF415, ANKRD42, BNC1, MAP2, GOPC, ING2, ATP8A2, OPA1, ATP2A1,
DNAJC11, ACSL1, LRRC40, ADAM17, DMXL2, ENSG00000284820, INAFM2, GABRB3, SRPX, ACSL6, ENSG00000241489, TXNDC16, CASD1, NPLOC4, SCRG1, SDAD1, BRD10, C1QL2, CABP7, MBOAT1, DNAAF9, SEC23IP, UBE2N, NUP85, PIGU,
CCNA1, LPIN2, POLR3B, DCAF15, DCLK2, ITM2B, COX17, C1S, PKP4, HYLS1, TMEM175, HSPE1-MOB4, PIKFYVE, WNT2B, MMUT, HPX, AKAP8L, DPY19L4, ITPR2, CSTF2, HSDL2, BIVM, NECAB1

Targets supported by HITS-CLIP, Luciferase Reporter Assay, Microarrays (1):
ROCK1

Targets supported by HITS-CLIP, Luciferase Reporter Assay, PAR-CLIP (5):
- PIK3CA (phosphatidylinositol-4,5-bisphosphate 3-kinase catalytic subunit alpha)
- ACVR1 (activin A receptor type 1)
- ITGA5 (integrin subunit alpha 5)
- CSF1 (colony stimulating factor 1)
- NRAS (NRAS proto-oncogene, GTPase)

Targets supported by HITS-CLIP, Microarrays (56):
- AGGF1 (angiogenic factor with G-patch and FHA domains 1)
- AHI1 (Abelson helper integration site 1)
- APBB1 (amyloid beta precursor protein binding family B member 1)
- ARFGEF1 (ARF guanine nucleotide exchange factor 1)
- ARFIP1 (ARF interacting protein 1)
- BCL7B (BAF chromatin remodeling complex subunit BCL7B)
- CD300A (CD300a molecule)
- CDH7 (cadherin 7)
- CDK14 (cyclin dependent kinase 14)
- CKLF (chemokine like factor)
- CREB3L2 (cAMP responsive element binding protein 3 like 2)
- CSTF2T (cleavage stimulation factor subunit 2 tau variant)
- CUL5 (cullin 5)
- DCPH1 (damage control phosphatase 1)
- DLG2 (discs large MAGUK scaffold protein 2)
- ERMP1 (endoplasmic reticulum metallopeptidase 1)
- FERRY3 (FERRY endosomal RAB5 effector complex subunit 3)
- GFRA1 (GDNF family receptor alpha 1)
- GNB5 (G protein subunit beta 5)
- KIF14 (kinesin family member 14)
- LYSMD1 (LysM domain containing 1)
- LYSMD2 (LysM domain containing 2)
- MAST1 (microtubule associated serine/threonine kinase 1)
- MKX (mohawk homeobox)
- MRPS10 (mitochondrial ribosomal protein S10)
- MTMR10 (myotubularin related protein 10)
- MYB (MYB proto-oncogene, transcription factor)
- MYBL1 (MYB proto-oncogene like 1)
- MYO5A (myosin VA)
- NCKIPSD (NCK interacting protein with SH3 domain)
- NME5 (NME/NM23 family member 5)
- NPEPL1 (aminopeptidase like 1)
- NPTX1 (neuronal pentraxin 1)
- NPTXR (neuronal pentraxin receptor)
- NR3C2 (nuclear receptor subfamily 3 group C member 2)
- OSBPL11 (oxysterol binding protein like 11)
- PRKCB (protein kinase C beta)
- PROX1 (prospero homeobox 1)
- RAB10 (RAB10, member RAS oncogene family)
- RAB3B (RAB3B, member RAS oncogene family)
- RGMA (repulsive guidance molecule BMP co-receptor a)
- RYR2 (ryanodine receptor 2)
- SLC22A5 (solute carrier family 22 member 5)
- SLC39A11 (solute carrier family 39 member 11)
- SLC7A11 (solute carrier family 7 member 11)
- SNAPIN (SNAP associated protein)
- SOX11 (SRY-box transcription factor 11)
- STON2 (stonin 2)
- SUMF2 (sulfatase modifying factor 2)
- SYNE1 (spectrin repeat containing nuclear envelope protein 1)
- TAF5L (TATA-box binding protein associated factor 5 like)
- TAX1BP1 (Tax1 binding protein 1)
- TOMM70 (translocase of outer mitochondrial membrane 70)
- UBE3B (ubiquitin protein ligase E3B)
- WDR47 (WD repeat domain 47)
- ZDHHC17 (zDHHC palmitoyltransferase 17)

Targets supported by HITS-CLIP, Microarrays, PAR-CLIP (78):
AKTIP, AP1G1, AP4E1, APBB2, APH1A, ARL8B, ATP6AP2, BBX, BTBD3, BTBD7, CEBPG, CENPF, CLCN3, CNOT6, CTSA, DCP2, DEDD, DNMT1, DSEL, EMP1, ENDOD1, ENTREP3, EPB41, EPDR1, F3,
FBXO28, FBXW11, FMR1, FZD6, GMPPB, HIF1AN, HMCES, HPS5, ITSN2, KAT7, KCNQ2, LMNB1, LTAP1, MACIR, MAPRE3, MAZ, MID1IP1, MITF, MOB1A, MORF4L1, MTMR9, MTX3, NAA15, NIN, NPTN,
OBI1, OSBP2, PAN3, PIGS, PLEKHM2, PPP2R3A, PPP6R1, PRKAA1, PRKD3, PRNP, PTGFRN, RORC, SESTD1, SLC12A7, SMS, SYNE2, TBL1XR1, TMED7, TMEM9B, TOM1, TRAPPC4, TXNIP, UBXN1, UGT8, UHMK1,
XPNPEP3, YWHAB, ZDHHC7

Targets supported by HITS-CLIP, PAR-CLIP (1599):
ABCA1, ABCA3, ABCB10, ABCC10, ABCE1, ABCF2, ABHD2, ABI1, ABL2, ACACA, ACD, ACHE, ACO2, ACOX1, ACTL6A, ACTR8, ACVR2B, ADAM10, ADAM9, ADD2, ADIPOR1, ADIPOR2, ADNP, ADNP2, AFDN,
AFF1, AGAP1, AGFG1, AGL, AGO2, AGPAT3, AHCTF1, AHSA1, AIF1L, AKAP10, AKAP13, AKAP8, AKIRIN2, ALKBH5, ALYREF, AMBRA1, AMER1, AMOTL1, AMOTL2, ANGEL2, ANKFY1, ANKIB1, ANKLE2, ANKRD17, ANKRD28,
ANKRD44, ANKRD50, AP2B1, AP3D1, API5, APLP2, AR, ARB2A, ARCN1, ARF4, ARFGEF2, ARFGEF3, ARHGAP12, ARHGAP17, ARHGAP27, ARHGAP35, ARHGAP5, ARHGEF12, ARHGEF9, ARID1A, ARID4B, ARID5B, ARIH1, ARK2N, ARL2BP,
ARL4A, ARMC5, ARMCX2, ARPC2, ARRDC3, ASAP1, ASB1, ASH1L, ASPH, ASPM, ASXL2, ATAD5, ATF1, ATF2, ATF7IP, ATG13, ATG4B, ATG9A, ATL2, ATL3, ATP11B, ATP1B1, ATP2A2, ATP2B4, ATP5F1E,
ATP5PB, ATP6V0A1, ATP6V0D1, ATP6V1A, ATP6V1B2, ATP6V1C1, ATP8A1, ATR, ATRN, ATRX, ATXN1, ATXN1L, ATXN2L, ATXN7L1, AURKB, AVL9, AXL, B3GAT3, BACE1, BAHCC1, BAIAP2, BAZ2A, BAZ2B, BBC3, BCAS2,
BCAT1, BCL2L11, BCL2L2, BCL7A, BCL9L, BECN1, BFAR, BHLHE41, BIRC6, BLTP2, BMI1, BMPR2, BNIP2, BPNT2, BPTF, BRAF, BRD2, BRD4, BRI3BP, BROX, BRPF1, BRPF3, BRWD1, BSG, BSN,
BTAF1, BTBD10, BTG2, BTN3A1, C2CD5, C5orf22, C5orf24, C6orf62, CABIN1, CAD, CADM2, CALM1, CAMLG, CAMTA1, CAMTA2, CAND1, CANX, CAPG, CAPNS1, CAPRIN1, CAPZB, CARM1, CASP2, CBFA2T2, CBX5,
CBX6, CCND2, CCNI, CCNT1, CCNT2, CCNY, CCT6A, CD200, CD58, CD81, CDC14A, CDC20, CDC37, CDC37L1, CDC42, CDC42BPA, CDC42BPB, CDC42SE2, CDC50A, CDC5L, CDCA4, CDIN1, CDK12, CDK13, CDK16,
CDK19, CDK2, CDK5R1, CDKN1A, CDV3, CELF1, CELSR2, CEMIP2, CENPI, CENPN, CEP192, CEP350, CEP97, CERCAM, CERS2, CETN3, CFH, CHCHD3, CHD1, CHD2, CHD4, CHD6, CHD9, CHMP1B, CHMP3,
CHMP5, CHPT1, CHST6, CHTF8, CHUK, CIAO1, CILK1, CKAP5, CKB, CLCN7, CLIP1, CLOCK, CLPB, CLTC, CLU, CMTM6, CMYA5, CNOT1, CNOT11, CNOT4, CNOT6L, CNOT7, CNPY3, CNST, COL18A1,
COLGALT1, COPA, COPB1, COPB2, COPS2, COPS3, COQ10A, CORO1A, COTL1, COX11, COX20, COX7A2, CPD, CPEB3, CPEB4, CPNE2, CPNE3, CPOX, CPSF1, CPSF6, CPTP, CRACD, CRCP, CREB1, CREBRF,
CRNKL1, CRY2, CSDE1, CSNK1A1, CSNK1G1, CSPG4, CTCF, CTNNB1, CTNND1, CUL3, CUX1, CXorf38, CYBRD1, DAAM1, DAD1, DAG1, DAGLA, DCAF12, DCAF13, DCAF8, DCBLD2, DCLRE1B, DCPS, DCTN1, DCTN5,
DCUN1D3, DDAH1, DDB1, DDHD1, DDI2, DDOST, DDR1, DDX17, DDX3Y, DDX6, DENND10, DENND11, DENND4A, DENND4B, DGKE, DGKH, DGKZ, DHCR24, DHDDS, DHX15, DHX30, DHX33, DHX8, DHX9, DICER1,
DIDO1, DIS3, DISP2, DKK1, DLC1, DLG5, DLGAP1, DMPK, DMXL1, DNAJA2, DNAJC14, DNAL1, DNM1L, DNM2, DNMBP, DNTTIP2, DOCK10, DOCK6, DOP1A, DPAGT1, DPF2, DPH1, DPP8, DPP9, DPYSL2,
DR1, DROSHA, DSG2, DST, DSTYK, DUSP28, DUSP4, DUSP6, DUT, DYNC1H1, DYNC1LI2, DYNC2I2, DYNLL2, DYRK1A, DYRK1B, E2F1, E2F3, E2F7, EAPP, ECHS1, ECT2, EDEM2, EDN1, EEA1, EEF2K,
EEIG1, EFCAB14, EFNA3, EFR3A, EHD2, EID1, EIF2AK1, EIF2AK4, EIF2B1, EIF3A, EIF3C, EIF4A2, EIF4EBP2, EIF4G2, EIF4G3, EIF5, EIF5B, ELAVL1, ELK4, ELOVL1, ELOVL6, ELP1, EMC1, EMC7, EMG1,
EMSY, ENAH, ENO1, ENPP5, ENTPD4, ENTPD6, EP300, EPAS1, EPC1, EPC2, EPN3, EPRS1, EPS15, EPS15L1, ERC1, ERCC6, ERF, ERLIN1, ERP44, ESR1, ESYT1, ESYT2, ETF1, ETHE1, ETNK1,
ETV1, EVI5, EWSR1, EXOC2, EXOC4, EXOSC10, EXTL3, FAABTP, FAF2, FAM117B, FAM120A, FAM120C, FAM135A, FAM13B, FAM168A, FAM168B, FAM199X, FAM216A, FAM222B, FAM91A1, FASN, FASTKD5, FAT1, FBH1, FBN1,
FBXL20, FBXL5, FBXO31, FBXW2, FDFT1, FEM1A, FEM1C, FERMT2, FGF2, FKBP1A, FKBP9, FLII, FLNA, FLNB, FLOT1, FN1, FNBP1, FNBP1L, FNBP4, FNDC3A, FNDC3B, FOSL1, FOSL2, FOXK2, FOXP1,
FRS2, FRYL, FSTL5, FUBP1, FXR2, FYN, FZD3, FZD4, FZD5, G3BP1, GAB1, GADD45GIP1, GAN, GANAB, GAREM1, GAS1, GATA6, GATAD2B, GBE1, GBF1, GCN1, GDF15, GET3, GET4, GFPT1,
GGA1, GGCX, GIGYF1, GIPC1, GLCCI1, GLCE, GLE1, GLG1, GLIS2, GLO1, GLT8D1, GNAI1, GNB1, GNB2, GNE, GNL1, GNL2, GNPNAT1, GOLGA4, GOLGA5, GOT2, GPAA1, GPATCH2, GPATCH8, GPCPD1,
GPD2, GPR107, GPR161, GPRC5A, GRAMD1A, GRAMD1B, GRB10, GRIN1, GRN, GRPEL2, GRSF1, GSK3B, GSN, GTF2E1, GTF3C3, GTF3C4, GTF3C5, GTPBP10, GUCY1A1, GUCY1B1, GYS1, H4C8, HACD2, HAPSTR1, HCCS,
HDAC5, HEATR1, HEATR5B, HECTD1, HECTD4, HECW2, HERC1, HIBCH, HIF1A, HIPK1, HIPK2, HIPK3, HIRA, HIVEP1, HIVEP2, HK2, HLA-C, HMG20A, HMG20B, HMGA2, HMGCS1, HMGXB3, HNRNPH3, HNRNPL, HNRNPM,
HNRNPR, HNRNPUL1, HOMER1, HOOK3, HP1BP3, HS3ST1, HSPA9, HSPG2, HUWE1, HYCC2, IARS2, ICE1, ICMT, ID3, IER3IP1, IFT140, IGF2BP3, IGF2R, IGIP, IKZF4, IKZF5, IL6ST, ILF3, ILK, INHBB,
INO80D, INSIG1, INSR, INTS1, IPMK, IPO5, IPO7, IQGAP1, IRAK1, IRF2BPL, IRF9, ISG20L2, ITFG1, ITGA6, ITGAV, ITGB4, ITGB8, ITPKB, ITPR3, ITPRIPL2, ITSN1, JADE1, JADE2, JAGN1, JAK1,
JAK2, JARID2, JDP2, JKAMP, JMY, JOSD1, JPT2, JUNB, KANSL1, KAT5, KAT6A, KATNAL1, KBTBD11, KBTBD2, KBTBD7, KCNN2, KCTD10, KDM2A, KDM2B, KDM3B, KDM5B, KDM6A, KDM6B, KDM7A, KIAA0040,
KIAA0319L, KIAA1549, KIAA1671, KIDINS220, KIF13A, KIF1B, KIFBP, KLF11, KLF12, KLF3, KLF7, KLHL11, KMT2A, KMT2B, KMT2C, KMT2D, KPNA4, KPNA6, KPNB1, KRIT1, KTI12, LAMA1, LAMA4, LAMA5, LAMB2,
LAMC1, LAMP1, LAMP2, LAMTOR1, LAPTM4A, LARGE1, LARP4, LARP4B, LARS1, LASP1, LBR, LCLAT1, LCOR, LCORL, LDAF1, LDLR, LETM1, LGALS1, LGALSL, LGMN, LIG3, LIMS1, LIN7B, LLGL1, LMBR1,
LMLN, LMNA, LNX2, LOC112694756, LOC128125822, LONP1, LONRF1, LONRF3, LOXL2, LPP, LRATD2, LRCH1, LRP1, LRP6, LRP8, LRPPRC, LRRC1, LRRC41, LRRC58, LRRC8A, LRRC8B, LSM11, LSM12, LTBP1, LTBR,
LYSMD3, LZTS2, MACF1, MACROH2A1, MAD2L1, MAF1, MAFF, MAIP1, MAML1, MAML3, MAN1B1, MAN2A1, MANBAL, MAP3K2, MAP3K4, MAP3K7, MAP3K9, MAP4, MAP4K3, MAP4K5, MAPK6, MAPK8IP1, MAPK8IP3, MAPK9, MAPKAPK2,
MAPKAPK5, MAPKBP1, MAPRE1, MAPT, MARCHF5, MARCHF6, MARCHF7, MARK1, MARK2, MARS2, MAST2, MAT2A, MAT2B, MAVS, MBD2, MBNL1, MBNL2, MBNL3, MCM7, MCPH1, MDGA1, MDH2, MDM4, MDN1, MED12,
MED13, MED13L, MED15, MED19, MED23, MEF2A, MEF2D, MEMO1, MEST, MET, METTL9, MEX3D, MFF, MFGE8, MFHAS1, MGAT3, MGAT4A, MGAT5, MIDEAS, MIDN, MIEF1, MIER1, MIER3, MIGA1, MIMS1,
MINDY2, MINK1, MKI67, MKRN1, MLEC, MLLT1, MLLT6, MLXIP, MMGT1, MMS22L, MNT, MOB3A, MOB4, MOGS, MPV17, MPV17L2, MPZL2, MRFAP1, MROH1, MRPL10, MRPL58, MRPS27, MRPS35, MSI2, MT-CYB,
MTCH1, MTCL2, MTDH, MTF1, MTM1, MTMR12, MTMR2, MTMR3, MTMR6, MTPN, MUC20, MXD4, MXI1, MYG1, MYH9, MYO10, MYO9A, MYORG, MYRF, NAA25, NAA50, NACC2, NALF2, NAP1L1, NAP1L2

microRNA: hsa-miR-148b-3p
